Organism: Rattus norvegicus
Source: miEAA, GO Annotations indirect mature

microRNAs (6):
rno-miR-212-3p, rno-miR-10b-5p, rno-miR-133a-5p, rno-miR-138-5p, rno-miR-132-3p, rno-miR-335

microRNA set: mitotic cytokinesis (GO:0000281)
